Relations of Homo sapiens DNAJC11 in MSigDB transcription factor motif sets, through Pathway Commons

DNAJC11 has its expression controlled by CUX1; E2F1; ESRRA; LMO2; MAX; MYC; MYOD1; NRF1; PAX4; RB1; SF1; SMAD1; TCF3; TFDP1; VDR; ZBTB18; ZHX2.